agammaglobulinemia 2
Danio rerio, Alliance of Genome Resources disease annotations

An agammaglobulinemia that has material basis in homozygous or compound heterozygous mutation in the immunoglobulin lambda-like-1 gene (IGLL1) on chromosome 22q11.

Identifier: DOID:0081135
Synonyms: Agammaglobulinemia 2, Autosomal Recessive; AGAMMAGLOBULINEMIA, AUTOSOMAL RECESSIVE, DUE TO IGLL1 DEFECT; AGM2
Parent terms: is a autosomal recessive disease; is a agammaglobulinemia
Evidence codes: IEA electronic annotation

Associated genes (2):
- igl1c1 (immunoglobulin light 1 constant 1): implicated via orthology, IEA based on IGLL1 (Hsa)
- igl1v11 (immunoglobulin light 1 variable 11): implicated via orthology, IEA based on IGLL1 (Hsa)
